GO term: ceramide 1-phosphate binding
Species: Canis lupus familiaris
Database: Gene Ontology annotations
Description: Binding to ceramide 1-phosphate.
Identifier: GO:1902387
Parent terms: is a phospholipid binding; is a anion binding; is a ceramide binding
Aspect: molecular function
Evidence codes: IBA biological aspect of ancestor; IEA electronic annotation

Genes annotated directly: enables, IBA; IEA (4):
GLTP, GLTPD2, CPTP, PLEKHA8
